# enlarged peyer's patches

Organism: Mus musculus (genes given as human orthologs)
Source: Harmonizome dataset MPO Gene-Phenotype Associations
Set type: phenotype
Association: gene-phenotype associations from phenotyping studies of knockout mice
Measurement: association by various assays depending on phenotype

increased size of the protruding lymphoid tissue located on the mucosa of the small intestine that is composed of densely packed B cell follicles (Mammalian Phenotype Ontology, MP_0008136)

Genes (8):
PTEN IRAK3 NLRP6 NOD2 CYLD IL2RG FAS PYCARD

Link: http://www.informatics.jax.org/searches/Phat.cgi?id=MP:0008136
